Lysine-specific demethylase 5B (KDM5B)
Therapeutic Target Database, literature-reported target

Gene: KDM5B
Synonyms: Retinoblastomabinding protein 2 homolog 1; Retinoblastoma-binding protein 2 homolog 1; RBP2H1; RBP2-H1; RBBP2H1; PLU1; PLU-1; Lysinespecific demethylase 5B; Jumonji/ARID domaincontaining protein 1B; Jumonji/ARID domain-containing protein 1B; JARID1B; Histone demethylase JARID1B; Cancer/testis antigen 31; CT31
Class: Paired donor oxygen oxidoreductase
EC number: EC 1.14.11.-
Function: Does not demethylate histone H3 'Lys-9' or H3 'Lys-27'. Demethylates trimethylated, dimethylated and monomethylated H3 'Lys-4'. Acts as a transcriptional corepressor for FOXG1B and PAX9. Favors the proliferation of breast cancer cells by repressing tumor suppressor genes such as BRCA1 and HOXA5. In contrast, may act as a tumor suppressor for melanoma. Represses the CLOCK-ARNTL/BMAL1 heterodimer-mediated transcriptional activation of the core clock component PER2. Histone demethylase that demethylates 'Lys-4' of histone H3, thereby playing a central role in histone code.

Drugs by highest clinical status
Investigative: PBIT (inhibitor)
